Organism: Homo sapiens
Source: Harmonizome dataset GO Biological Process Annotations 2015
Set type: biological process

Genes (49):
- ANPEP (alanyl aminopeptidase, membrane)
- PPIA (peptidylprolyl isomerase A)
- ZNF639 (zinc finger protein 639)
- VPS18 (VPS18 core subunit of CORVET and HOPS complexes)
- SLC1A5 (solute carrier family 1 member 5)
- VPS16 (VPS16 core subunit of CORVET and HOPS complexes)
- DAG1 (dystroglycan 1)
- KPNA3 (karyopherin subunit alpha 3)
- SLC52A2 (solute carrier family 52 member 2)
- SLC52A1 (solute carrier family 52 member 1)
- NUP153 (nucleoporin 153)
- ITCH (itchy E3 ubiquitin protein ligase)
- PVR (PVR cell adhesion molecule)
- WWP2 (WW domain containing E3 ubiquitin protein ligase 2)
- HYAL2 (hyaluronidase 2)
- CCR5 (C-C motif chemokine receptor 5)
- CD55 (CD55 molecule (Cromer blood group))
- AXL (AXL receptor tyrosine kinase)
- CLEC5A (C-type lectin domain containing 5A)
- GYPA (glycophorin A (MNS blood group))
- NECTIN1 (nectin cell adhesion molecule 1)
- NPC1 (NPC intracellular cholesterol transporter 1)
- WWP1 (WW domain containing E3 ubiquitin protein ligase 1)
- ITGAV (integrin subunit alpha V)
- CLEC4M (C-type lectin domain family 4 member M)
- TNFRSF14 (TNF receptor superfamily member 14)
- HAVCR1 (hepatitis A virus cellular receptor 1)
- XPR1 (xenotropic and polytropic retrovirus receptor 1)
- UVRAG (UV radiation resistance associated)
- ITGA2 (integrin subunit alpha 2)
- GRK2 (G protein-coupled receptor kinase 2)
- CXCR4 (C-X-C motif chemokine receptor 4)
- SLC20A2 (solute carrier family 20 member 2)
- CD81 (CD81 molecule)
- GAS6 (growth arrest specific 6)
- DYNLT1 (dynein light chain Tctex-type 1)
- SIVA1 (SIVA1 apoptosis inducing factor)
- VAMP8 (vesicle associated membrane protein 8)
- CXADR (CXADR cell adhesion molecule)
- SERPINB3 (serpin family B member 3)
- ITGB1 (integrin subunit beta 1)
- ITGB3 (integrin subunit beta 3)
- EPS15 (epidermal growth factor receptor pathway substrate 15)
- ICAM1 (intercellular adhesion molecule 1)
- ITGB7 (integrin subunit beta 7)
- DPP4 (dipeptidyl peptidase 4)
- ITGB6 (integrin subunit beta 6)
- ACE2 (angiotensin converting enzyme 2)
- CD4 (CD4 molecule)

Set: entry into host cell
The invasion by an organism of a cell of its host organism. The host is defined as the larger of the organisms involved in a symbiotic interaction. (Gene Ontology, GO_0030260)
Link: http://amigo.geneontology.org/amigo/term/GO:0030260
